# Cancer stem cell, Undefined, Pancreatic Ductal Adenocarcinoma

Organism: Homo sapiens
Source: CellMarker 2.0
Tissue: Undefined
Condition: Pancreatic Ductal Adenocarcinoma

Marker genes (8):
- ABCG2 (ATP binding cassette subfamily G member 2 (JR blood group)): review (PMID 25940879)
- ALDH1A1 (aldehyde dehydrogenase 1 family member A1): review (PMID 25940879)
- CD24 (CD24 molecule): experiment (PMID 27414409)
- CD44 (CD44 molecule (IN blood group)): experiment (PMID 27414409, 28507102); review (PMID 25940879)
- EPCAM (epithelial cell adhesion molecule): experiment (PMID 27414409)
- Nestin: review (PMID 25940879)
- POU5F1 (POU class 5 homeobox 1): reported as OCT4; review (PMID 25940879)
- PROM1 (prominin 1): reported as CD133; experiment (PMID 27414409); review (PMID 25940879)

Papers: Nestin as a marker of cancer stem cells. Cancer science 2015 (PMID 25940879) | Co-Expression of Cancer Stem Cell Markers Corresponds to a Pro-Tumorigenic Expression Profile in Pancreatic Adenocarcinoma. PloS one 2016 (PMID 27414409) | The FOXO3/PGC-1beta signaling axis is essential for cancer stem cell properties of pancreatic ductal adenocarcinoma. The Journal of biological chemistry 2017 (PMID 28507102)
